Apoptosis drivers, FerrDb: gene and evidence
Organism: Homo sapiens

IFIT2: GOBP: positive regulation of apoptotic process [IFIT2 promotes Apoptosis; go]
NEUROD1: GOBP: positive regulation of apoptotic process [NEUROD1 promotes Apoptosis; go]
CAMK2D: GOBP: positive regulation of apoptotic process [CAMK2D promotes Apoptosis; go]
RIPK1: GOBP: positive regulation of apoptotic process [RIPK1 promotes Apoptosis; go]
SRPK2: GOBP: positive regulation of apoptotic process [SRPK2 promotes Apoptosis; go]
SERINC3: GOBP: positive regulation of apoptotic process [SERINC3 promotes Apoptosis; go]
PIK3CD: GOBP: positive regulation of apoptotic process [PIK3CD promotes Apoptosis; go]
SLIT2: GOBP: positive regulation of apoptotic process [SLIT2 promotes Apoptosis; go]
HTRA1: GOBP: positive regulation of apoptotic process [HTRA1 promotes Apoptosis; go]
HCAR2: GOBP: positive regulation of apoptotic process [HCAR2 promotes Apoptosis; go]
SCIN: GOBP: positive regulation of apoptotic process [SCIN promotes Apoptosis; go]
PDCD4: GOBP: positive regulation of apoptotic process [PDCD4 promotes Apoptosis; go]
CASP5: GOBP: positive regulation of apoptotic process [CASP5 promotes Apoptosis; go]
CTLA4: GOBP: positive regulation of apoptotic process [CTLA4 promotes Apoptosis; go]
RACK1: GOBP: positive regulation of apoptotic process [RACK1 promotes Apoptosis; go]
EIF5A: GOBP: positive regulation of apoptotic process [EIF5A promotes Apoptosis; go]
LTA: GOBP: positive regulation of apoptotic process [LTA promotes Apoptosis; go]
TNF: GOBP: positive regulation of apoptotic process [TNF promotes Apoptosis; go]
EPHA7: GOBP: positive regulation of apoptotic process [EPHA7 promotes Apoptosis; go]
SIRT2: GOBP: positive regulation of apoptotic process [SIRT2 promotes Apoptosis; go]
MMP2: GOBP: positive regulation of apoptotic process [MMP2 promotes Apoptosis; go]
IFNB1: GOBP: positive regulation of apoptotic process [IFNB1 promotes Apoptosis; go]
PEA15: GOBP: positive regulation of apoptotic process [PEA15 promotes Apoptosis; go]
PDCD1: GOBP: positive regulation of apoptotic process [PDCD1 promotes Apoptosis; go]
GRN: GOBP: positive regulation of apoptotic process [GRN promotes Apoptosis; go]
